GO term: U2-type precatalytic spliceosome
Species: Homo sapiens
Database: Gene Ontology annotations
Description: A spliceosomal complex that is formed by the recruitment of the preassembled U4/U6.U5 tri-snRNP to the prespliceosome. Although all 5 snRNPs are present, the precatalytic spliceosome is catalytically inactive. The precatalytic spliceosome includes many proteins in addition to those found in the U1, U2 and U4/U6.U5 snRNPs.
Identifier: GO:0071005
Synonyms: major precatalytic spliceosome
Parent terms: is a U2-type spliceosomal complex; is a precatalytic spliceosome
Aspect: cellular component
Evidence codes: IDA direct assay

Genes annotated directly (50):
- BUD13 (BUD13 spliceosome associated protein): part of, IDA PMID:29360106
- CWC22 (CWC22 spliceosome associated protein): part of, IDA PMID:29360106
- CWC27 (CWC27 spliceosome associated cyclophilin): part of, IDA PMID:29360106
- DHX16 (DEAH-box helicase 16): part of, IDA PMID:29360106
- EFTUD2 (elongation factor Tu GTP binding domain containing 2): part of, IDA PMID:29361316
- IK (IK cytokine): part of, IDA PMID:28781166
- LSM2 (LSM2 homolog, U6 small nuclear RNA and mRNA degradation associated): part of, IDA PMID:28781166
- LSM3 (LSM3 homolog, U6 small nuclear RNA and mRNA degradation associated): part of, IDA PMID:28781166
- LSM4 (LSM4 homolog, U6 small nuclear RNA and mRNA degradation associated): part of, IDA PMID:28781166
- LSM5 (LSM5 homolog, U6 small nuclear RNA and mRNA degradation associated): part of, IDA PMID:28781166
- LSM6 (LSM6 homolog, U6 small nuclear RNA and mRNA degradation associated): part of, IDA PMID:28781166
- LSM7 (LSM7 homolog, U6 small nuclear RNA and mRNA degradation associated): part of, IDA PMID:28781166
- LSM8 (LSM8 homolog, U6 small nuclear RNA associated): part of, IDA PMID:28781166
- MAGOHB (mago homolog B, exon junction complex subunit): part of, IDA PMID:28502770
- MFAP1 (microfibril associated protein 1): part of, IDA PMID:28781166
- PHF5A (PHD finger protein 5A): part of, IDA PMID:29360106
- PRPF3 (pre-mRNA processing factor 3): part of, IDA PMID:28781166
- PRPF31 (pre-mRNA processing factor 31): part of, IDA PMID:28781166
- PRPF38A (pre-mRNA processing factor 38A): part of, IDA PMID:28781166
- PRPF4 (pre-mRNA splicing tri-snRNP complex factor PRPF4): part of, IDA PMID:28781166
- PRPF6 (pre-mRNA processing factor 6): part of, IDA PMID:28781166
- PRPF8 (pre-mRNA processing factor 8): part of, IDA PMID:28781166; IDA PMID:29361316; IDA PMID:30315277
- RBMX2 (RNA binding motif protein X-linked 2): part of, IDA PMID:29360106
- RNF113A (ring finger protein 113A): part of, IDA PMID:29360106
- SART1 (spliceosome associated factor 1, recruiter of U4/U6.U5 tri-snRNP): part of, IDA PMID:28781166
- SF3A1 (splicing factor 3a subunit 1): part of, IDA PMID:10882114; IDA PMID:29360106
- SF3A2 (splicing factor 3a subunit 2): part of, IDA PMID:29360106
- SF3A3 (splicing factor 3a subunit 3): part of, IDA PMID:29360106; IDA PMID:8022796
- SF3B1 (splicing factor 3b subunit 1): part of, IDA PMID:28781166; IDA PMID:29360106
- SF3B2 (splicing factor 3b subunit 2): part of, IDA PMID:29360106
- SF3B3 (splicing factor 3b subunit 3): part of, IDA PMID:28781166; IDA PMID:29360106
- SF3B4 (splicing factor 3b subunit 4): part of, IDA PMID:29360106
- SF3B5 (splicing factor 3b subunit 5): part of, IDA PMID:28781166; IDA PMID:29360106
- SMU1 (SMU1 DNA replication regulator and spliceosomal factor): part of, IDA PMID:28781166
- SNIP1 (Smad nuclear interacting protein 1): part of, IDA PMID:29360106
- SNRNP200 (small nuclear ribonucleoprotein U5 subunit 200): part of, IDA PMID:29361316
- SNRPA1 (small nuclear ribonucleoprotein polypeptide A'): part of, IDA PMID:28781166
- SNRPB (small nuclear ribonucleoprotein polypeptides B and B1): part of, IDA PMID:28781166
- SNRPB2 (small nuclear ribonucleoprotein polypeptide B2): part of, IDA PMID:28781166
- SNRPD1 (small nuclear ribonucleoprotein D1 polypeptide): part of, IDA PMID:28781166
- SNRPD2 (small nuclear ribonucleoprotein D2 polypeptide): part of, IDA PMID:28781166
- SNRPD3 (small nuclear ribonucleoprotein D3 polypeptide): part of, IDA PMID:28781166
- SNRPE (small nuclear ribonucleoprotein polypeptide E): part of, IDA PMID:28781166
- SNRPF (small nuclear ribonucleoprotein polypeptide F): part of, IDA PMID:28781166
- SNRPG (small nuclear ribonucleoprotein polypeptide G): part of, IDA PMID:28781166
- SNU13 (small nuclear ribonucleoprotein 13): part of, IDA PMID:28781166
- SRRM2 (serine/arginine repetitive matrix 2): part of, IDA PMID:29361316
- TXNL4A (thioredoxin like 4A): part of, IDA PMID:28781166
- WBP4 (WW domain binding protein 4): part of, IDA PMID:28781166
- ZMAT2 (zinc finger matrin-type 2): part of, IDA PMID:28781166
